MP_ABNORMAL_COCHLEAR_HAIR_CELL_STEREOCILIARY_BUNDLE_MORPHOLOGY
Mus musculus, MSigDB 2026.2.Mm, Mammalian Phenotype Ontology

any structural anomaly or disruption of the typical pattern of arrangement of mechanosensitive hair bundles which are composed of thick long microvilli (stereocilia) and are located at the apical end of cochlear inner and outer hair cells

Exact source: MP:0004521

Members (94):
Actb, Actg1, Adgrv1, Atoh1, Atp2b2, Atp8b1, Baiap2l2, Bbs1, Bbs4, Cacna1d, Casp3, Cc2d2a, Cdc14a, Cdh23, Celsr1, Cib2, Cldn14, Cldn9, Clic5, Clrn1, Cobl, Crmp1, Dchs1, Dvl3, Elmod1,
Elmod3, Eps8, Eps8l2, Espn, Espnl, Eya1, Fat4, Fgfr1, Fscn2, Gfi1, Gpsm2, Grxcr1, Grxcr2, Hr, Igf1r, Ildr1, Insc, Jag2, Kcne1, Klhl18, Ldhb, Lhfpl5, Lrp6, Mif, Mir96,
Mkks, Mks1, Msrb3, Myo15a, Myo6, Myo7a, Nr2f1, Osbpl2, Otof, Pax8, Pcdh15, Pdzd7, Pjvk, Pls1, Plscr5, Pou1f1, Pou4f3, Prickle1, Ptk7, Ptprq, Rdx, Rest, Ripor2, Scrib, Sec24b,
Slc26a4, Slc7a14, Smpx, Strc, Synj2, Tecta, Tmc1, Tmprss3, Tomt, Tprn, Triobp, Tshr, Ush1c, Ush1g, Usp53, Vangl1, Vangl2, Wfs1, Whrn
